Organism: Homo sapiens
Source: Enrichr library Rare Diseases GeneRIF Gene Lists
Set type: genes associated with a disease
Resource: https://www.ncbi.nlm.nih.gov/gene/about-generif

Genes (35):
APP, CASP3, GET3, KIF3A, MIR138-1, CD1D, IL6, ZDHHC1, IFNG, BECN1, MALT1, ITGB3, LIFR, MBL2, TNF, IRF3, TBK1, IKBKG, TICAM1, AQP9, ITGAV, HLA-DRB1, APOE, CXCL11, HLA-B,
MYH9, MIR649, STING1, HLA-A, TRAF3, MX2, TLR3, IFNB1, IDO1, UNC93B1

Gene set: Herpes simplex encephalitis
